# Resident Memory Cd8 T Cell (id:540)

Organism: Homo sapiens
Source: Enrichr library HuBMAP ASCT plus B augmented w RNAseq Coexpression
Set type: marker genes of a cell type
Resource: https://hubmapconsortium.github.io/ccf-asct-reporter/

Genes (100):
TRBV29-1, CD40LG, CD2, TRAV9-2, GZMA, TRBV9, TRBV2, SCML4, CD3E, TRAV3, TRAV13-1, PYHIN1, TRAV19, TIGIT, NKG7, KIR3DL2, TBX21, CD7, KLRB1, TRAC, TRBV27, PRF1, THEMIS, CST7, TRDV1,
TRAV8-2, TRBV6-2, JAML, GPR171, TRDC, GZMM, PTGDR, TRAV4, TRBV20-1, KLRK1, CTLA4, IL2RB, AOAH, GNLY, FGFBP2, CD3D, GIMAP7, TRAV1-2, LCK, TRGV2, TRAV26-1, TRBV19, P2RY10, CD8B, TRBV5-4,
TRBV6-5, ZNF831, CD6, TRBV7-8, TRAV12-2, TRAV17, GZMK, TRBV3-1, NCR3, CTSW, TRGV10, SIRPG, TRAT1, TRBV18, TRAV8-3, TRBV5-6, TRBV4-1, IL18RAP, TRAV12-3, CD96, TRBV6-1, TRBV7-2, KLRC4-KLRK1, CXCR3, TRAV14DV4,
TRAV12-1, FCRL6, XCL2, SH2D1A, ZAP70, CD8A, CCR5, CD247, TRBV7-9, TRAV8-6, TRGC2, ITK, ZNF683, UBASH3A, TRAV29DV5, TRAV13-2, TRBC1, TRAV21, CD5, GZMB, GZMH, FASLG, TRBV5-1, CD3G, ICOS
